Galloway-Mowat syndrome 3
Rattus norvegicus, Alliance of Genome Resources disease annotations

A Galloway-Mowat syndrome that has material basis in homozygous or compound heterozygous mutation in the OSGEP gene on chromosome 14q11.

Identifier: DOID:0080245
Synonyms: GAMOS3; OSGEP-RELATED CONDITION
Parent terms: is a autosomal recessive disease; is a Galloway-Mowat syndrome
Evidence codes: IEA electronic annotation

Associated genes (1):
- Osgep (O-sialoglycoprotein endopeptidase): implicated via orthology, IEA based on OSGEP (Hsa), Tcs3 (Dme)
